# Behcet disease

Organism: Homo sapiens
Source: miEAA, MNDR precursor

microRNAs (136):
- hsa-mir-26a-1
- hsa-mir-548a-1
- hsa-mir-519a-1
- hsa-let-7c
- hsa-mir-550b-2
- hsa-let-7a-3
- hsa-mir-105-1
- hsa-mir-329-1
- hsa-mir-196a-1
- hsa-mir-138-1
- hsa-let-7f-2
- hsa-mir-376a-1
- hsa-mir-129-2
- hsa-mir-9-1
- hsa-mir-133a-1
- hsa-mir-320d-1
- hsa-mir-135a-1
- hsa-mir-181a-1
- hsa-mir-378d-1
- hsa-mir-92a-2
- hsa-mir-1-1
- hsa-mir-1302-3
- hsa-mir-526a-1
- hsa-let-7b
- hsa-mir-124-1
- hsa-mir-1-2
- hsa-mir-519a-2
- hsa-mir-1302-5
- hsa-mir-526a-2
- hsa-mir-218-2
- hsa-mir-450a-2
- hsa-mir-128-1
- hsa-mir-514a-1
- hsa-mir-516a-2
- hsa-mir-548d-1
- hsa-mir-378d-2
- hsa-mir-329-2
- hsa-mir-105-2
- hsa-mir-29b-1
- hsa-mir-3179-3
- hsa-mir-133a-2
- hsa-mir-509-1
- hsa-mir-181b-1
- hsa-mir-320d-2
- hsa-mir-103a-2
- hsa-mir-513a-2
- hsa-mir-513a-1
- hsa-mir-320b-2
- hsa-mir-320b-1
- hsa-mir-138-2
- hsa-mir-24-1
- hsa-mir-92a-1
- hsa-mir-518a-2
- hsa-mir-941-3
- hsa-mir-3130-2
- hsa-mir-16-1
- hsa-mir-516b-1
- hsa-mir-16-2
- hsa-mir-30c-2
- hsa-mir-181b-2
- hsa-mir-153-1
- hsa-mir-1302-4
- hsa-mir-19b-1
- hsa-mir-153-2
- hsa-mir-550b-1
- hsa-let-7f-1
- hsa-mir-7-3
- hsa-mir-1285-2
- hsa-mir-199a-1
- hsa-mir-548d-2
- hsa-mir-181a-2
- hsa-mir-1302-6
- hsa-let-7a-1
- hsa-mir-1233-1
- hsa-mir-1302-1
- hsa-mir-125b-1
- hsa-mir-199a-2
- hsa-mir-103a-1
- hsa-mir-26a-2
- hsa-mir-550a-1
- hsa-mir-3179-2
- hsa-mir-103b-1
- hsa-mir-19b-2
- hsa-mir-376a-2
- hsa-mir-1302-8
- hsa-mir-515-2
- hsa-mir-521-1
- hsa-mir-521-2
- hsa-mir-129-1
- hsa-mir-509-3
- hsa-mir-101-1
- hsa-mir-548a-2
- hsa-mir-516a-1
- hsa-mir-7-1
- hsa-mir-3179-1
- hsa-mir-29b-2
- hsa-mir-24-2
- hsa-mir-7-2
- hsa-mir-515-1
- hsa-mir-124-3
- hsa-mir-512-2
- hsa-mir-518a-1
- hsa-let-7a-2
- hsa-mir-320c-2
- hsa-mir-135a-2
- hsa-mir-125b-2
- hsa-mir-101-2
- hsa-mir-1302-7
- hsa-mir-450a-1
- hsa-mir-550a-3
- hsa-mir-9-3
- hsa-mir-1302-2
- hsa-mir-514a-3
- hsa-mir-3130-1
- hsa-mir-9-2
- hsa-mir-218-1
- hsa-mir-124-2
- hsa-mir-103b-2
- hsa-mir-1285-1
- hsa-mir-941-1
- hsa-mir-550a-2
- hsa-mir-514a-2
- hsa-mir-196a-2
- hsa-mir-941-4
- hsa-mir-548a-3
- hsa-mir-155
- hsa-mir-194-2
- hsa-mir-509-2
- hsa-mir-128-2
- hsa-mir-146a
- hsa-mir-512-1
- hsa-mir-30c-1
- hsa-mir-194-1
- hsa-mir-320c-1
- hsa-mir-516b-2
- hsa-mir-1233-2
